# positive regulation of membrane tubulation

Organism: Xenopus tropicalis
Source: Gene Ontology annotations
Aspect: biological process
Evidence codes: IBA biological aspect of ancestor

Any process that activates or increases the frequency, rate or extent of membrane tubulation.

Genes annotated directly (1):
- asap1 (ArfGAP with SH3 domain, ankyrin repeat and PH domain 1): involved in, IBA

Identifier: GO:1903527
Synonyms: positive regulation of plasma membrane tubulation; up regulation of membrane tubulation; up regulation of plasma membrane tubulation; up-regulation of membrane tubulation; up-regulation of plasma membrane tubulation; upregulation of membrane tubulation
Parent terms: is a positive regulation of cellular component organization; is a regulation of membrane tubulation
Regulates: positively regulates plasma membrane tubulation
